# Hsf4 (heat shock transcription factor 4)

Organism: Mus musculus
Source: TFLink, small-scale evidence

Targets (1):
- Hspb1 (heat shock protein family B (small) member 1): inferred by curator [TRRUST]; PMID 20620219, 29087512
